amyotrophic lateral sclerosis type 10
Xenopus laevis, Alliance of Genome Resources disease annotations

An amyotrophic lateral sclerosis that has material basis in mutation in the TARDBP gene on chromosome 1.

Identifier: DOID:0060201
Synonyms: ALS10; amyotrophic lateral sclerosis 10; AMYOTROPHIC LATERAL SCLEROSIS 10 WITH OR WITHOUT FRONTOTEMPORAL DEMENTIA
Parent terms: is a amyotrophic lateral sclerosis
Evidence codes: IEA electronic annotation

Associated genes (6):
- sod1.L (superoxide dismutase 1 L homeolog): implicated via orthology, IEA based on SOD1 (Hsa)
- atxn2.L (ataxin 2 L homeolog): implicated via orthology, IEA based on ATXN2 (Hsa)
- tardbp.L (TAR DNA binding protein L homeolog): implicated via orthology, IEA based on TARDBP (Hsa)
- atxn2.S (ataxin 2 S homeolog): implicated via orthology, IEA based on ATXN2 (Hsa)
- tardbp.S (TAR DNA binding protein S homeolog): implicated via orthology, IEA based on TARDBP (Hsa)
- sod1.S (superoxide dismutase 1 S homeolog): implicated via orthology, IEA based on SOD1 (Hsa)
